Organism: Homo sapiens
Source: MSigDB 2026.2.Hs, GO biological process

Members (10):
OSR2 HOXC11 CTNNB1 NOG HOXD11 WNT9A OSR1 HOXA11 COL2A1 SLC2A10

Gene list: GOBP_EMBRYONIC_SKELETAL_JOINT_DEVELOPMENT
embryonic skeletal joint development
Exact source: GO:0072498
